# MEPROBAMATE

Organism: Homo sapiens
Source: DGIdb

Targets (18):
- GABRA1 (gamma-aminobutyric acid type A receptor subunit alpha1): agonist; ChEMBL, TEND, TTD, TdgClinicalTrial
- GABRA2 (gamma-aminobutyric acid type A receptor subunit alpha2): agonist; ChEMBL, TEND, TdgClinicalTrial
- GABRA3 (gamma-aminobutyric acid type A receptor subunit alpha3): agonist; ChEMBL, TEND, TdgClinicalTrial
- GABRA4 (gamma-aminobutyric acid type A receptor subunit alpha4): agonist; ChEMBL, TEND, TdgClinicalTrial
- GABRA5 (gamma-aminobutyric acid type A receptor subunit alpha5): agonist; ChEMBL, TEND, TdgClinicalTrial
- GABRA6 (gamma-aminobutyric acid type A receptor subunit alpha6): agonist; ChEMBL, TEND, TdgClinicalTrial
- GABRB1 (gamma-aminobutyric acid type A receptor subunit beta1): agonist; ChEMBL
- GABRB2 (gamma-aminobutyric acid type A receptor subunit beta2): agonist; ChEMBL
- GABRB3 (gamma-aminobutyric acid type A receptor subunit beta3): agonist; ChEMBL
- GABRD (gamma-aminobutyric acid type A receptor subunit delta): agonist; ChEMBL
- GABRE (gamma-aminobutyric acid type A receptor subunit epsilon): agonist; ChEMBL
- GABRG1 (gamma-aminobutyric acid type A receptor subunit gamma1): agonist; ChEMBL
- GABRG2 (gamma-aminobutyric acid type A receptor subunit gamma2): agonist; ChEMBL
- GABRG3 (gamma-aminobutyric acid type A receptor subunit gamma3): agonist; ChEMBL
- GABRP (gamma-aminobutyric acid type A receptor subunit pi): agonist; ChEMBL
- GABRQ (gamma-aminobutyric acid type A receptor subunit theta): agonist; ChEMBL
- PDF (peptide deformylase, mitochondrial): TTD
- PRKCE (protein kinase C epsilon): TTD
